# F-actin capping protein complex (ACPC)

Organism: Drosophila melanogaster
Source: FlyBase gene groups

Members (2):
- cpa (capping protein alpha)
- cpb (capping protein beta)

Identifier: FBgg0001737
